Organism: Gallus gallus
Source: Gene Ontology annotations
Aspect: biological process
Evidence codes: IEA electronic annotation

Genes annotated directly (1):
- BMP4 (bone morphogenetic protein 4): involved in, IEA

GO term: negative regulation of mesenchymal cell proliferation involved in ureter development
Any process that decreases the frequency, rate or extent of mesenchymal cell proliferation that contributes to the progression of the ureter gland over time. A mesenchymal cell is a cell that normally gives rise to other cells that are organized as three-dimensional masses, rather than sheets.
Identifier: GO:0072200
Parent terms: is a negative regulation of developmental process; is a negative regulation of multicellular organismal process; is a negative regulation of mesenchymal cell proliferation
Regulates: negatively regulates mesenchymal cell proliferation involved in ureter development
